# Paroxysmal atrial fibrillation

Organism: Homo sapiens
Source: DisGeNET, curated associations
Class: Disease or Syndrome

Associated genes (156):
- TBX5: score 0.42; CTD; 2 papers
- SCN5A (sodium voltage-gated channel alpha subunit 5): score 0.41; CTD; 2 papers
- KCNA5: score 0.40; CTD; 1 papers
- KCNJ5: score 0.40; CTD; 2 papers
- KCNH2: score 0.32; CTD; 2 papers
- ZFHX3 (zinc finger homeobox 3): score 0.31; CTD; 5 papers
- GJA5: score 0.31; CTD; 2 papers
- NPPB: score 0.31; CTD; 1 papers
- PITX2: score 0.31; CTD; 1 papers
- VWF: score 0.31; CTD; 1 papers
- ASAH1: score 0.30; CTD; 2 papers
- OPN1SW: score 0.30; CTD; 1 papers
- CALU (calumenin): score 0.30; CTD; 1 papers
- CAMK2D: score 0.30; CTD; 2 papers
- CASQ2: score 0.30; CTD; 2 papers
- CAV1 (caveolin 1): score 0.30; CTD; 3 papers
- CAV2: score 0.30; CTD; 1 papers
- CDK6: score 0.30; CTD; 2 papers
- CDKN1A: score 0.30; CTD; 1 papers
- CFL2 (cofilin 2): score 0.30; CTD; 1 papers
- CGA: score 0.30; CTD; 1 papers
- NKX2-5: score 0.30; CTD; 3 papers
- CYP2C19: score 0.30; CTD; 1 papers
- DGKB: score 0.30; CTD; 2 papers
- ACE: score 0.30; CTD; 1 papers
- DES: score 0.30; CTD; 1 papers
- EDN1: score 0.30; CTD; 1 papers
- EPHA3: score 0.30; CTD; 2 papers
- ERBB4: score 0.30; CTD; 2 papers
- ESR2 (estrogen receptor 2): score 0.30; CTD; 1 papers
- FGF5: score 0.30; CTD; 1 papers
- GATA4: score 0.30; CTD; 1 papers
- NR3C1: score 0.30; CTD; 1 papers
- GTF2I: score 0.30; CTD; 2 papers
- GYPC: score 0.30; CTD; 2 papers
- HSF2 (heat shock transcription factor 2): score 0.30; CTD; 1 papers
- HSPG2: score 0.30; CTD; 1 papers
- HTR4 (5-hydroxytryptamine receptor 4): score 0.30; CTD; 1 papers
- IGF1R: score 0.30; CTD; 2 papers
- KCND3: score 0.30; CTD; 3 papers
- KCNN2: score 0.30; CTD; 2 papers
- KCNN3: score 0.30; CTD; 2 papers
- KIF3C (kinesin family member 3C): score 0.30; CTD; 2 papers
- SMAD7: score 0.30; CTD; 2 papers
- MAPT: score 0.30; CTD; 1 papers
- MYH6: score 0.30; CTD; 1 papers
- MYH7: score 0.30; CTD; 2 papers
- MYO1C: score 0.30; CTD; 1 papers
- NACA (nascent polypeptide associated complex subunit alpha): score 0.30; CTD; 2 papers
- NOS3: score 0.30; CTD; 1 papers
- PAK2: score 0.30; CTD; 1 papers
- PKP2: score 0.30; CTD; 2 papers
- PLN: score 0.30; CTD; 1 papers
- PRRX1: score 0.30; CTD; 1 papers
- PPP2R3A: score 0.30; CTD; 2 papers
- PSMB7: score 0.30; CTD; 1 papers
- PTK2: score 0.30; CTD; 2 papers
- RPL3L: score 0.30; CTD; 1 papers
- RPS2: score 0.30; CTD; 1 papers
- ATXN1: score 0.30; CTD; 2 papers
- SCN10A: score 0.30; CTD; 3 papers
- SELE: score 0.30; CTD; 1 papers
- SGCA: score 0.30; CTD; 1 papers
- SLIT3: score 0.30; CTD; 2 papers
- SORL1: score 0.30; CTD; 1 papers
- SOX5: score 0.30; CTD; 1 papers
- SOX15: score 0.30; CTD; 1 papers
- THRB: score 0.30; CTD; 2 papers
- TTN: score 0.30; CTD; 2 papers
- WIPF1: score 0.30; CTD; 1 papers
- WNT3: score 0.30; CTD; 1 papers
- WNT8A: score 0.30; CTD; 1 papers
- XPO1: score 0.30; CTD; 1 papers
- LHX3: score 0.30; CTD; 2 papers
- SSPN: score 0.30; CTD; 2 papers
- DPF3: score 0.30; CTD; 2 papers
- CUL4A: score 0.30; CTD; 2 papers
- PPFIA4: score 0.30; CTD; 3 papers
- TNFSF12: score 0.30; CTD; 1 papers
- HERC1: score 0.30; CTD; 1 papers
- HIP1R: score 0.30; CTD; 2 papers
- NEURL1: score 0.30; CTD; 2 papers
- CYTH1 (cytohesin 1): score 0.30; CTD; 1 papers
- HAND2: score 0.30; CTD; 3 papers
- AKAP6: score 0.30; CTD; 2 papers
- MYOT (myotilin): score 0.30; CTD; 1 papers
- GOSR2: score 0.30; CTD; 1 papers
- CREB5 (cAMP responsive element binding protein 5): score 0.30; CTD; 2 papers
- SH3PXD2A: score 0.30; CTD; 1 papers
- USP34: score 0.30; CTD; 1 papers
- ARNT2: score 0.30; CTD; 1 papers
- WDR1: score 0.30; CTD; 1 papers
- USP3: score 0.30; CTD; 1 papers
- KCNE2: score 0.30; CTD; 1 papers
- HCN4 (hyperpolarization activated cyclic nucleotide gated potassium channel 4): score 0.30; CTD; 2 papers
- UST: score 0.30; CTD; 2 papers
- UBE4B: score 0.30; CTD; 1 papers
- COG5: score 0.30; CTD; 1 papers
- NEBL: score 0.30; CTD; 1 papers
- SNRNP27: score 0.30; CTD; 1 papers
- PHLDA1: score 0.30; CTD; 1 papers
- SCMH1: score 0.30; CTD; 2 papers
- XPO7 (exportin 7): score 0.30; CTD; 2 papers
- CAND2: score 0.30; CTD; 2 papers
- FRMD4B: score 0.30; CTD; 2 papers
- CEP68: score 0.30; CTD; 2 papers
- SYNE2: score 0.30; CTD; 2 papers
- SUN1: score 0.30; CTD; 1 papers
- SIRT1 (sirtuin 1): score 0.30; CTD; 1 papers
- SPATS2L: score 0.30; CTD; 2 papers
- LRIG1: score 0.30; CTD; 1 papers
- SLC27A6: score 0.30; CTD; 1 papers
- MEX3C: score 0.30; CTD; 2 papers
- TUBA8: score 0.30; CTD; 2 papers
- CASZ1: score 0.30; CTD; 2 papers
- MBD5: score 0.30; CTD; 1 papers
- GOPC: score 0.30; CTD; 1 papers
- FBRSL1: score 0.30; CTD; 2 papers
- ZNF462: score 0.30; CTD; 1 papers
- MYOZ1: score 0.30; CTD; 1 papers
- GNB4: score 0.30; CTD; 2 papers
- IRF2BPL: score 0.30; CTD; 1 papers
- NUCKS1: score 0.30; CTD; 1 papers
- REEP1: score 0.30; CTD; 1 papers
- ARMH3: score 0.30; CTD; 1 papers
- ARHGAP10: score 0.30; CTD; 2 papers
- SYNPO2L: score 0.30; CTD; 2 papers
- LRMDA: score 0.30; CTD; 2 papers
- MYPN: score 0.30; CTD; 1 papers
- MYO18B: score 0.30; CTD; 2 papers
- AGBL4: score 0.30; CTD; 2 papers
- AOPEP: score 0.30; CTD; 3 papers
- NAV2: score 0.30; CTD; 2 papers
- PHLDB2 (pleckstrin homology like domain family B member 2): score 0.30; CTD; 1 papers
- MYOCD: score 0.30; CTD; 2 papers
- FBXO32: score 0.30; CTD; 2 papers
- ZPBP2: score 0.30; CTD; 1 papers
- MIR1-1HG: score 0.30; CTD; 1 papers
- LINC00477: score 0.30; CTD; 1 papers
- BEST3: score 0.30; CTD; 1 papers
- GCOM1 (GCOM1, MYZAP-POLR2M combined locus): score 0.30; CTD; 1 papers
- SLC9B1: score 0.30; CTD; 2 papers
- XXYLT1: score 0.30; CTD; 2 papers
- DNAH10: score 0.30; CTD; 1 papers
- REEP3: score 0.30; CTD; 1 papers
- KDM1B: score 0.30; CTD; 1 papers
- SLC35F1: score 0.30; CTD; 1 papers
- RBM20: score 0.30; CTD; 2 papers
- C1orf185: score 0.30; CTD; 1 papers
- LINC01142 (long independently transcribed non-coding RNA 1142): score 0.30; CTD; 1 papers
- LRRC10: score 0.30; CTD; 1 papers
- TEX41: score 0.30; CTD; 2 papers
- MIR30B: score 0.30; CTD; 1 papers
- LINC01426: score 0.30; CTD; 1 papers
- TTN-AS1: score 0.30; CTD; 1 papers
- MIR6500: score 0.30; CTD; 1 papers

UMLS: C0235480
